Transcription factor: ZNF493 (zinc finger protein 493)
Species: Homo sapiens
Database: ChEA3 tissue library, upper GI
Content: genes co-expressed with the factor in samples of this tissue

Co-expressed genes (300):
FCRL5 FSIP2 FAM228B RPAP2 MAB21L3 WDPCP MIPOL1 CCDC169 PCDHA4 TMEM212 NOPCHAP1 CYP46A1 HLA-DQA1 KYNU SHISA9 CFAP54 FBXO15 SPTLC3 IGHVII-30-43 ADAM32 INTU TMEM45A FRK GRAMD4P3 RP11-749H20.3
CFAP69 LINC02898 GPR137C KPNA5 CLN5 MCF2L2 GNRHR2 CYSLTR1 XAF1 ZBTB8B CCDC144A NEDD4 REL ZSCAN30 KIAA1328 OPHN1 TTC7B FAM241A ASTN2 SAG PARP15 HTN1 ZC3H11D SPATA6L TRIM72
ADAMTSL3 TBC1D8B L2HGDH MMS22L C2CD3 CCDC122 SZT2 KLRD1 LCLAT1 TCAF2 ASB3 REXO1L1P ZNF471 TPH2 ATP9B PUS7L C5AR2 SOD2 CHST12 ZNF774 DDHD1 TRAPPC3L ARHGAP22 FGF13 MTRFR
XRCC2 SULT1B1 ZNF480 GBP4 SYTL2 SRD5A1 FAM111B ZNF506 AC009299.4 ACBD7 BLOC1S6 ZNF37A AP002962.1 AP1M1 KCNV1 SCD5 HELB SLC9A4 MPV17L CFLAR GPALPP1 ADAMTS4 HNRNPA1P54 POTEC SPP2
SLFN12L C15orf40 EIF4E SLC35E3 TCTN1 TFPI NFX1 ABCC9 ERVW-1 ZKSCAN3 NXPE3 SLC24A2 KCNE4 RP3-428A13.1 CCDC144BP SPINK9 HERC2P8 CACNA1A ORC4 ZNF445 ARHGAP28 RP11-580J4.1 HTN3 RP1-76C18.1 MGAT4C
RILPL1 KIR3DX1 RPS6KA5 RP11-126M14.1 OR5AK3P PEAK1 ACOT11 LILRB4 RP11-124L9.2 FYB2 AC005255.6 OR4N2 TOGARAM2 HERC2P5 CDKL5 MYO15A SAGE1 KCNJ15 PGBD4 RCC2P3 SLC1A6 ZDHHC15 ALPK1 ITK KRT18P35
SMAD2 TPRXL RP11-286N22.8 AC073333.1 SFT2D2 PSG6 ARMC10 NAPG MORC4 FAM221A ZNF483 RP11-153M7.3 GOLGA8G ZNF793 ZNF37BP ODF2L MARK2P10 RPS6KA6 LPIN1 SCLY USP32P1 CYP4F8 RP11-570J4.2 ATXN3 CA5A
FTO ABCA9 RP5-1000K24.2 AGO3 CT45A8 ZNF280D ZNF382 NME7 USHBP1 AP3B2 SSH1 RP11-640I15.2 CRYBB2P1 LRRC69 RP3-357I16.1 NXNL2 KARS1P3 AC131056.6 POU5F2 MRPL42 ADH4 AC109486.1 FNDC7 RP11-273P3.1 ZSWIM1
COL8A1 HTRA4 ZNF383 RP11-192C21.3 GDPGP1 CCR4 RPSAP71 WTIP METTL21A ZC3H12D RPS4XP5 IGHV3-16 PHB1P8 AL023875.1 USP33 TRIM73 ANKRD20A8P SCAND2P CT476828.21 CT476828.5 ABRAXAS1 ANKRD30B BLMH CUL4AP1 FER
AGGF1P10 CLN3 LPAL2 RP11-91J3.1 RPL7P35 OR13C5 TPTEP1 OR4K1 TRIM51FP PRAMENP MOSPD2 RP11-347C12.12 ZP2 CTD-2267D19.7 AIMP1P2 RP11-222O23.1 PRR30 ZNF121 GJA8 RP11-536C10.3 FAM153B NAV3 ZNF891 CSN2 AC139085.2
TAF8 FBXL18 HNRNPA1P40 FBXO48 ZNF397 CYP4F9P POTEM SHPRH AL136097.1 KRTAP4-11 GABRA6 RPL5P20 RP11-274M17.1 DAO RP11-769N22.2 ORC6 XKR9 AC008914.1 RP11-252C24.2 NUDT9 LRRC74B ORAI2 DPPA4 GLIPR1L2 SLC9D1
MTCO2P17 SLC35F4 RP4-744I24.4 PGBD2 RP11-294C11.7 GSG1 CSMD3 NDUFB9P3 NEUROD2 CSTPP1 CTD-2045M21.1 RP11-1017G21.3 FAM227A CEP43 TMC2 PDE3B MX2 OR5A1 TERF1P2 CTD-2062F14.2 EFCAB8 SNRPBP1 RP11-288D15.1 IGLJCOR18 RP4-552O12.1
